Organism: Homo sapiens
Source: Harmonizome dataset CTD Gene-Chemical Interactions
Set type: chemical
Association: gene-chemical associations by manual literature curation
Measurement: association by literature curation

Genes (1765):
AARD, ABCC2, ABCC3, ABCC4, ABCC5, ABCF2, ABCG2, ABHD11, ABHD12, ABTB1, ACAD9, ACAP3, ACBD5, ACBD6, ACLY, ACO2, ACOX1, ACTA2, ACTR1A, ACTR5, ACVR1C, ACVR2B, ADAM12, ADAMTS15, ADAMTSL5,
ADAP2, ADD3, ADGRB1, ADGRB2, ADGRG6, ADGRL2, ADH5, ADPRH, ADRA2A, ADRB3, ADSS1, AEN, AGAP2, AGO1, AGTPBP1, AHCY, AHRR, AHSA1, AK2, AKAP5, AKNA, AKT1, AKTIP, ALDH2, ALDH7A1,
ALDH9A1, ALK, ALX3, AMN, AMOTL1, ANAPC5, ANGPTL6, ANKHD1, ANKRD12, ANKRD16, ANKRD27, ANKRD34A, ANKRD34B, ANKRD53, ANKS3, ANO1, ANO7, ANP32B, ANTXR2, ANXA11, AP1G1, AP1M2, AP1S3, AP3B1, AP3M2,
AP4E1, APAF1, APH1B, APPL2, ARC, ARF1, ARG1, ARHGAP31, ARHGDIA, ARID1A, ARID1B, ARID3A, ARID4A, ARL10, ARL2, ARL4A, ARL6IP4, ARL8A, ARMC1, ARMCX5, ARNT2, ARPC5L, ARVCF, ASB18, ASF1B,
ASH2L, ASIC2, ASNS, ASPH, ASPNAT, ASPSCR1, ASXL1, ASXL2, ATE1, ATF2, ATF6B, ATF7IP, ATN1, ATP10A, ATP11B, ATP1A3, ATP1B1, ATP2A2, ATP5F1B, ATP5F1D, ATP6V0C, ATP6V1C2, ATP8B1, ATXN7L2, AURKB,
AXIN2, AZIN1, B3GNT2, B4GALNT1, B4GALNT2, B4GALNT4, BACE1, BACH2, BAG6, BAHCC1, BAHD1, BAIAP2, BAMBI, BAP1, BARHL2, BARX1, BARX2, BAX, BAZ1B, BAZ2A, BBC3, BBS4, BCAN, BCAR1, BCAR3,
BCDIN3D, BCL11A, BCL2, BCLAF1, BCOR, BDNF, BECN1, BHLHE41, BHMT, BHMT2, BIN1, BLOC1S5, BLTP3A, BMP4, BMP8B, BMPR2, BMS1, BNC1, BNIP1, BPHL, BRCA2, BRD3, BRD7, BRMS1, BRSK2,
BTG2, BTN1A1, BZW1, CABIN1, CACNA1A, CACNA1B, CACNA1G, CACNB2, CADPS, CADPS2, CALN1, CALY, CAMK2N1, CAMKK1, CAMSAP1, CAMSAP2, CAMTA1, CANT1, CAPZB, CARD10, CASP7, CASP8, CASZ1, CAT, CBLN2,
CBX1, CC2D1B, CCDC106, CCDC107, CCDC124, CCDC85A, CCDC88B, CCDC88C, CCDC9, CCDC90B, CCL2, CCN1, CCN2, CCNB2, CCNL2, CCNY, CCT7, CD109, CD164, CD2BP2, CD37, CDC20, CDC34, CDC6, CDH1,
CDH22, CDH4, CDH7, CDH8, CDK2, CDK20, CDK6, CDKAL1, CDKL2, CDKN1B, CDO1, CDR2, CDX2, CDYL, CEBPA, CEBPB, CELF4, CELSR1, CELSR2, CELSR3, CEMIP2, CENPA, CENPN, CEP95, CERKL,
CERS5, CETN3, CFAP184, CFDP1, CFLAR, CGGBP1, CHAC1, CHCHD10, CHCHD4, CHCHD7, CHEK2, CHMP2A, CHMP4B, CHST3, CHST5, CHST8, CHSY1, CHSY3, CHURC1, CIAPIN1, CILP2, CISD3, CITED1, CLCF1, CLDN10,
CLDN6, CLIC4, CLINT1, CLIP1, CLK4, CLNS1A, CLTC, CLYBL, CMPK2, CMTM6, CNNM2, CNNM3, CNOT7, CNOT8, CNR1, CNTLN, COG1, COL27A1, COL2A1, COL8A2, COLEC12, COMMD7, COMMD8, COMTD1, COQ9,
CORO1A, CORO6, COTL1, COX10, COX5B, COX6A1, COX7A2, COX8A, CPD, CPEB1, CPEB2, CPLX2, CPSF1, CRABP1, CRADD, CRAMP1, CRAT, CRBN, CREBBP, CRK, CRLF1, CRY2, CRYZL1, CSDE1, CSE1L,
CSNK1A1, CSNK1D, CSNK2B, CSRNP2, CSTF3, CTBS, CTSB, CTSC, CUL1, CUL4B, CUX1, CXADR, CYC1, CYFIP1, CYGB, CYLD, CYP1B1, CYP26B1, CYP2E1, DACT1, DACT2, DAPK3, DAZAP2, DBX1, DCAF11,
DCAF8, DCST1, DDB1, DDIT4, DDIT4L, DDN, DDX20, DDX49, DDX5, DDX50, DDX55, DDX56, DECR1, DEDD, DEGS2, DENND2D, DENR, DGAT1, DGKE, DHTKD1, DHX29, DHX33, DICER1, DIDO1, DIO3,
DIRAS1, DISP2, DISP3, DKC1, DKK2, DKK3, DLGAP2, DLGAP4, DLL4, DLX1, DMPK, DMRTA2, DMRTC2, DNAAF1, DNAJB5, DNAJC1, DNAJC10, DNM2, DNMT3A, DNMT3B, DNPEP, DOC2B, DOLK, DOLPP1, DPF1,
DPF3, DPP10, DPP6, DRC9, DRD4, DTD1, DUS1L, DUS3L, DUSP1, DUSP26, DUSP4, DUSP9, DVL2, DYM, DYNLT2B, DYNLT4, DYRK3, E2F1, EAF2, EBF1, EBF2, EBI3, EBPL, ECE1, ECE2,
ECH1, ECHDC1, EEF1A1, EEF2K, EFHD1, EFNA1, EFNA2, EFNA3, EFNA5, EFNB2, EFR3B, EGLN3, EGR1, EGR3, EHBP1L1, EIF2AK3, EIF2B4, EIF3F, EIF3M, EIF4E2, EIF4EBP1, EIF4EBP2, EIF4G3, EIF4H, ELFN1,
ELL2, EMB, EMC3, EMILIN3, ENDOD1, ENOX1, ENTPD5, EPAS1, EPC2, EPHB1, EPHB2, EPHX3, EPN2, ERCC1, ERCC6, ERGIC1, ERI1, ERN1, ERO1B, ESCO1, ESPN, ESYT1, ETF1, ETFA, EVX1,
EXOC7, EXOC8, EXOSC4, EXOSC8, F2R, FA2H, FABP1, FABP3, FADS1, FADS2, FADS3, FAF2, FAM131C, FAR1, FARS2, FASN, FAT1, FBH1, FBLN2, FBXL21P, FBXL6, FBXO38, FBXO42, FBXO43, FBXO9,
FCMR, FECH, FEM1C, FEZF2, FGF12, FGF4, FGFR1, FHDC1, FHIP2A, FKBP3, FKBP4, FLI1, FLNB, FLRT2, FLT1, FMN2, FNBP1, FNDC3B, FOS, FOSB, FOSL1, FOXA1, FOXA2, FOXB1, FOXC2,
FOXD1, FOXD2, FOXD4, FOXE3, FOXL1, FOXO4, FOXO6, FOXP2, FOXP4, FOXQ1, FOXS1, FPGS, FPGT, FRMD4A, FRS2, FUBP3, FUT8, FUZ, FZD1, FZD7, FZD8, FZD9, GABBR2, GABPB2, GABRG3,
GAD1, GADD45B, GADD45G, GAK, GALC, GALNT17, GALNT7, GAS2L1, GAS6, GAS7, GATA2, GATA3, GATA6, GATAD2A, GBX2, GCN1, GDAP1, GFAP, GFER, GFI1, GFM1, GFOD1, GFOD2, GFRA4, GFUS,
GGH, GGN, GHITM, GINS2, GIPC1, GJA3, GJB1, GLG1, GLIS1, GLO1, GLT8D1, GLUL, GM2A, GNA14, GNB2, GNG7, GOLPH3, GPAM, GPATCH3, GPBP1L1, GPR155, GPR180, GPR50, GPR6, GPT,
GPX3, GPX4, GRB10, GRID2IP, GRIK3, GRIK4, GRIK5, GRIN1, GRIN2C, GRIN3A, GRIP1, GRK6, GRM4, GRTP1, GSE1, GSK3B, GSTM3, GSTM5, GSTO1, GTF2H5, GTF3C2, GTPBP1, GTPBP3, GXYLT1, GYPC,
H1-3, H2AX, HAP1, HAPLN2, HAPLN4, HARBI1, HCFC1, HCN4, HCRTR1, HDAC1, HDAC2, HECTD2, HELB, HELQ, HEXIM2, HEY1, HEY2, HHAT, HHATL, HHEX, HHIP, HIF1A, HIF1AN, HIF3A, HINFP,
HINT3, HIP1R, HIPK2, HK1, HK2, HLF, HLX, HMCN1, HMCN2, HMGA2, HMGN2, HNMT, HNRNPA2B1, HNRNPF, HNRNPR, HOMEZ, HOXA11, HOXA3, HOXA4, HOXA7, HOXB1, HOXB2, HOXB6, HOXB8, HOXC11,
HOXC4, HOXD10, HOXD3, HOXD9, HPS1, HRK, HS3ST3A1, HS3ST6, HS6ST2, HS6ST3, HSPA12A, HSPA2, HSPA4L, HSPA5, HSPA8, HTR1B, HTR7, HYI, HYOU1, ICA1L, ICAM5, IDH2, IFNG, IFNGR2, IFT57,
IGF1, IGF2, IGF2BP2, IGSF21, IGSF8, IL10RA, IL12RB1, IL13RA1, IL17RB, IL1B, IL1RAPL2, IL36R, IL4I1, ILF3, IMPDH1, ING1, ING2, INO80, INPP5A, INPPL1, INSM1, INSM2, INSRR, INTS1, INTS6,
IP6K1, IPO9, IRF2BP1, IRS1, IRX2, IRX5, IRX6, ISCA1, ISL2, ISLR2, ISOC1, ISY1, ISYNA1, ITGAV, ITGB4, ITGB8, ITPKA, ITPKB, ITPKC, IWS1, JAKMIP1, JARID2, JPH1, JUN, JUND,
KANK4, KAT6B, KAZALD1, KBTBD12, KCNA2, KCNA3, KCNC1, KCNF1, KCNG1, KCNG3, KCNK10, KCNK12, KCNK13, KCNK9, KCNQ2, KCNQ3, KCNQ4, KCNS3, KCNV1, KCNV2, KCTD1, KCTD11, KCTD13, KCTD15, KCTD20,
KDM1A, KDM2B, KDM5C, KDM8, KDR, KIF1A, KIF22, KIF26A, KLC1, KLF11, KLF13, KLF15, KLF4, KLHDC3, KLHL12, KLHL26, KMT2B, KMT2C, KMT5A, KNCN, KNL1, KPNA4, KPNB1, KRI1, KRT19,
KRTCAP2, KYAT1, L3MBTL2, LACTB, LAD1, LAMB1, LANCL3, LARP4B, LATS2, LBX1, LEF1, LGALS1, LGR5, LHFPL4, LHX3, LHX6, LHX8, LHX9, LIFR, LIMD2, LINGO1, LLGL2, LMAN1, LMO1, LMO7,
LMTK2, LMX1A, LNX2, LONP1, LONRF3, LOXL1, LPAR1, LPP, LRBA, LRFN1, LRG1, LRRC1, LRRC15, LRRC20, LRRC24, LRRC27, LRRC4, LRRC56, LRRC8D, LRRN1, LRRN2, LRRTM1, LRTM2, LRWD1, LSM11,
LSM12, LTB4R2, LTBP4, LUC7L, LXN, LYPLAL1, LZTFL1, LZTS3, MAB21L1, MACROH2A1, MAFB, MAFF, MAGED1, MAGEE1, MAGI1, MAL, MAML1, MAN1C1, MAN2A1, MAP1S, MAP3K8, MAP6, MAP7D1, MAPK1, MAPK14,
MAPK15, MAPK3, MAPK4, MAPK8, MAPK9, MARK1, MARS1, MARS2, MBD2, MBNL3, MBOAT7, MCAM, MCC, MCM7, MCU, MDGA2, MDM2, ME2, MED10, MED14, MED27, MEF2A, MEIS1, MESP1, METTL27,
METTL3, METTL5, METTL6, METTL9, MIB1, MIB2, MID1IP1, MIER3, MINK1, MKX, MLF2, MLLT6, MMGT1, MMP17, MND1, MOK, MORF4L1, MPC2, MPDZ, MPP2, MPP7, MPPE1, MRE11, MREG, MRM2,
MRM3, MRPL17, MRPL33, MRPL53, MRPL57, MRPL58, MRPS18A, MRPS24, MRPS26, MRPS6, MRPS9, MSI1, MSMO1, MSX1, MTAP, MTCH1, MTHFD1L, MTMR4, MTMR6, MTMR7, MTRR, MXI1, MXRA7, MXRA8, MYC,
MYCL, MYCN, MYH10, MYH9, MYNN, MYO1C, MYOZ1, MZF1, N4BP2L1, NAB1, NACC2, NAE1, NANP, NANS, NAP1L1, NAPA, NBL1, NCAM1, NCOA4, NCOA5, NCOR1, NDC1, NDUFA6, NDUFS4, NECTIN3,
NEDD1, NEDD4, NEFL, NEK4, NEK8, NELFA, NELFB, NES, NEUROG2, NF1, NFATC1, NFATC2, NFATC2IP, NFE2L1, NFE2L2, NFIL3, NFKBIE, NFYC, NGEF, NGFR, NHEJ1, NHS, NHSL1, NID2, NIP7,
NIPBL, NKAIN4, NKX2-1, NKX6-1, NKX6-2, NLRP6, NLRX1, NMB, NME2, NMNAT2, NOB1, NODAL, NOG, NOS2, NOVA2, NPAS1, NPAS3, NPHP1, NPHP3, NPM3, NPPC, NPTX2, NR0B2, NR1D2, NR1H2,
NR2F2, NR3C1, NR3C2, NR4A2, NR5A2, NRBP1, NRBP2, NRIP1, NRM, NSG1, NSUN7, NTNG1, NTRK3, NUAK1, NUCB2, NUCLEOLIN, NUDT19, NUP153, NXN, NXPH1, OAZ1, OBSL1, OCLN, OGDH, OGFOD2,
OLIG2, OLIG3, ONECUT1, ONECUT2, ORAI1, OSBP2, OSBPL1A, OSBPL6, OSGIN2, OSR2, OTOP1, OTP, OTUB2, OTUD5, OTX1, OTX2, P2RY2, PA2G4, PABPC1, PACC1, PAK4, PAM, PANK3, PANX1, PAQR9,
PARL, PARN, PARP11, PATL1, PAWR, PAX2, PAX3, PAX6, PAX7, PBX3, PCBP1, PCBP2, PCDH10, PCDH7, PCDHA7, PCDHAC2, PCDHGA11, PCGF1, PCNP, PCSK1N, PDCD5, PDE10A, PDE1B, PDGFA, PDGFB,
PDGFC, PDGFRB, PDIA6, PDK3, PDSS1, PDX1, PDZD4, PDZRN3, PEBP1, PELI1, PELI3, PEX11G, PEX12, PFDN4, PFKFB2, PGAM5, PGBD5, PGC, PGD, PGF, PGLS, PGM3, PGM5, PGPEP1, PHB2,
PHC3, PHF8, PHKA1, PHLDB1, PHLDB2, PHLDB3, PHTF2, PIAS1, PIF1, PIGA, PIGB, PIGQ, PIGW, PIGY, PIK3IP1, PIK3R3, PIM1, PIP4K2B, PITPNA, PITPNM1, PITX2, PKDREJ, PKIG, PKM, PLCD1,
PLEKHH2, PLOD2, PLOD3, PLVAP, PLXNA3, PMF1, PMM2, PNPLA2, PNPLA3, PNPLA8, PNRC1, POGZ, POLA1, POLE3, POLI, POLR2A, POLR2E, POLR3B, POLR3D, POMGNT1, PON1, POPDC3, POU2F2, POU3F1, POU4F2,
PPAN, PPARA, PPARG, PPIF, PPIL4, PPM1A, PPM1D, PPP1CA, PPP1R14A, PPP1R16B, PPP1R9B, PPP2CA, PPP2R2C, PPP2R5A, PPP2R5E, PPP4R1L, PPRC1, PRDM12, PRDM13, PRDM16, PRDX5, PRDX6, PREX2, PRICKLE1, PRKAG1,
PRKAG2, PRKAR2A, PRKCB, PRKRIP1, PRMT1, PRMT5, PROK2, PRP4K, PRPF8, PRR15, PRRX1, PRRX2, PRSS36, PRTN3, PSMB7, PSMC4, PSMD3, PSMG3, PTBP1, PTCH1, PTCH2, PTEN, PTF1A, PTGER3, PTMA,
PTPN14, PTPN23, PTPRE, PTPRF, PTPRM, PTPRN, PTPRS, PTPRU, PUS10, PUS3, PXMP2, PYGO1, QPCT, QSOX1, RAB12, RAB14, RAB1B, RAB28, RAB43, RAB9A, RAD23B, RAD51, RAMP2, RANBP2, RANBP6,
RAP1GAP2, RAP2C, RAPGEF5, RARA, RASEF, RASGRP2, RASIP1, RASSF2, RASSF5, RBM14, RBM15, RBM19, RBM6, RBMS1, RBMX, RBMX2, RBP4, RCAN1, RCC1, RCHY1, RCN2, RELA, RELN, RELT, RFX1,
RFX2, RGL2, RGMB, RHEB, RHEBL1, RHOT1, RIMS4, RIN2, RIN3, RINT1, RIPK4, RIPPLY2, RIPPLY3, RLIM, RMI1, RND2, RNF122, RNF13, RNF146, RNF207, RNF208, RNF34, RNF38, RNF4, RNF44,
RNF6, RNF8, RNPEP, RO60, RORA, RORB, RPL30, RPL9, RPS15, RPS26, RPS4X, RPS6KC1, RPS7, RRAGC, RRP1, RSF1, RSPH1, RTBDN, RTKN, RTL6, RTN4, RUFY2, RUNDC3A, RUNX1, RXRA,
RYR2, S1PR3, SACS, SAFB2, SALL1, SAMD14, SAMD8, SAP30BP, SAP30L, SAR1A, SART1, SCAF11, SCAND1, SCARB1, SCARB2, SCFD1, SCHIP1, SCN5A, SCN8A, SCRT1, SCYL1, SDCCAG8, SDF2L1, SDHB, SDK2,
SEC11A, SEC23B, SELENOM, SEM1, SEMA3B, SEMA3E, SEMA5A, SEMA5B, SEMA6A, SEMA6C, SENP6, SEPHS1, SERAC1, SERGEF, SERPINE1, SESTD1, SETD6, SETX, SFMBT2, SGK3, SGSM1, SH2B3, SH3BP5L, SH3GL2, SH3PXD2A,
SH3RF3, SH3YL1, SHANK3, SHROOM4, SIM2, SIN3A, SIRT3, SIVA1, SIX1, SIX4, SIX5, SKI, SKOR1, SLC12A2, SLC12A4, SLC12A5, SLC16A1, SLC16A10, SLC16A3, SLC16A8, SLC18A2, SLC19A1, SLC22A7, SLC25A1, SLC25A23,
SLC25A25, SLC25A29, SLC25A36, SLC2A6, SLC30A9, SLC32A1, SLC35A3, SLC35B3, SLC35D1, SLC35D3, SLC35E1, SLC35F1, SLC36A1, SLC3A1, SLC3A2, SLC44A3, SLC45A1, SLC4A11, SLC4A2, SLC66A2, SLC6A19, SLC6A9, SLC9A3, SLCO3A1, SLIT3,
SLITRK4, SLK, SLTM, SMAD3, SMAD6, SMAD7, SMARCA2, SMO, SMPDL3A, SMURF2, SNAP29, SNAPC3, SNCB, SNED1, SNRPB, SNRPG, SNU13, SNW1, SNX19, SNX22, SNX8, SOBP, SOCS1, SOCS2, SOCS6,
SOD2, SORBS3, SORCS2, SORCS3, SOX1, SOX11, SOX12, SOX18, SOX3, SOX4, SOX9, SP1, SP8, SPACA6, SPAG1, SPAG4, SPAG9, SPEG, SPEN, SPG21, SPHK2, SPINT1, SPIRE2, SPOCK1, SPON1,
SPR, SPRED1, SPRED2, SPSB4, SPTBN2, SRCIN1, SRD5A1, SRD5A3, SRM, SRPK1, SRRM2, SRSF1, SRSF11, SS18L1, SSBP4, SSH2, SSR2, SSR4, SSRP1, ST6GAL1, ST8SIA2, ST8SIA6, STAC2, STAT1, STC2,
STK10, STK11, STK11IP, STK25, STK38L, STK39, STOX2, STRADB, STT3B, STXBP5, STYXL1, SULT4A1, SUMF1, SUPT3H, SURF1, SURF2, SVIL, SYF2, SYN2, SYNCRIP, SYNGR1, SYP, SYPL2, SYT7, SYVN1,
TACC3, TAF1, TAF1C, TAF6L, TAF9B, TAGLN2, TAOK1, TAP2, TAPBP, TAPT1, TBC1D10A, TBC1D12, TBC1D2, TBC1D24, TBC1D5, TBC1D9, TBCB, TBCC, TBX2, TBX20, TBXT, TCEA2, TCERG1, TCF21, TCF7,
TCF7L2, TEAD1, TEAD3, TEF, TENM3, TENM4, TERF2IP, TFAP2A, TFAP4, TFRC, TGFB1, TGFBR2, TGFBR3, TGIF1, TGIF2, THAP1, THG1L, THNSL1, THRAP3, TIAL1, TIGD5, TIMELESS, TIPIN, TIRAP, TKT,
TLCD4, TLE1, TLN1, TLNRD1, TLX1, TLX2, TM2D1, TM6SF1, TMEM106C, TMEM107, TMEM11, TMEM115, TMEM121B, TMEM123, TMEM127, TMEM134, TMEM150A, TMEM160, TMEM163, TMEM168, TMEM192, TMEM39A, TMEM63A, TMEM65, TMIE,
TMPRSS2, TMUB1, TMX4, TNF, TNFAIP8, TNFRSF10B, TNFRSF19, TNFRSF25, TNIP1, TNIP2, TNRC6A, TOE1, TOMM40, TOP1, TOR1AIP1, TPD52L1, TPM4, TPP2, TPST1, TPT1, TRA2B, TRAM2, TRHDE, TRIAP1, TRIM11,
TRIM41, TRIM45, TRIM71, TRIO, TRIP12, TRMT1, TRMT2A, TRMT5, TRPC4AP, TSC22D1, TSGA10, TSHZ3, TSNAX, TSPAN14, TSPAN17, TSPAN5, TSPYL1, TSPYL4, TSSK6, TTC21A, TTC21B, TTC22, TTC34, TTK, TUBA4A,
TUBGCP3, TUBGCP5, TULP1, TUSC3, TUT4, TWF1, TWIST1, TWIST2, TXNDC9, TXNL1, TXNRD3, TYW2, U2AF2, UBA2, UBE2A, UBE2B, UBE2E2, UBE2G1, UBE2Q1, UBE2S, UBE4B, UBFD1, UBOX5, UBR1, UBR2,
UGGT2, UHRF1, UNCX, UPF1, UQCRFS1, USF2, USP10, USP21, USP3, USP38, USP43, USP53, USP8, USPL1, UTF1, UTP15, VAMP1, VASP, VAV2, VAX1, VAX2, VBP1, VDAC1, VEGFA, VEZF1,
VGF, VKORC1, VMP1, VPS13A, VPS26A, VPS29, VPS33A, VPS45, VPS53, VPS8, VTI1B, VWA1, VWF, WDFY2, WDR26, WDR86, WIPI1, WIPI2, WNK1, WNK4, WNT2B, WNT7B, WSB1, WSB2, WWTR1,
XBP1, XDH, XK, XKR5, XPO7, XRN1, XRN2, YAP1, YBX2, YIPF5, YLPM1, YY1, ZBTB14, ZBTB16, ZBTB26, ZBTB34, ZC3H12B, ZC3H8, ZCCHC13, ZCCHC3, ZDHHC21, ZDHHC5, ZEB1, ZFAND2A, ZFP1,
ZFP14, ZFP36L1, ZFP36L2, ZFP62, ZFP90, ZFP91, ZFYVE16, ZHX2, ZIC1, ZIC3, ZMIZ1, ZMYM6, ZPBP, ZSCAN12, ZSWIM4

Set: Methionine
A sulfur-containing amino acid that is butyric acid bearing an amino substituent at position 2 and a methylthio substituent at position 4. (Chemical Entities of Biological Interest Ontology, CHEBI_16811)
Link: http://ctdbase.org/detail.go?type=chem&acc=D008715
